Gene set: BL8333 (C1orf55)
Species: Homo sapiens
Database: Harmonizome dataset NURSA Protein Complexes
Set type: protein complex
Association: protein-protein complex associations by identification of protein in complex recovered using IP-MS
Measurement: protein complex by immuno-precipitation followed by mass spectrometry

Genes (203):
ABLIM1, ACLY, ACTB, ACTG1, ACTG2, ACTL6A, ADD3, AIMP1, ALDOA, ANK1, ANLN, ANXA5, API5, CAVIN1, CCAR2, CCT2, CCT6A, CCT8, CDC5L, CDC73, CHMP5, CHSY1, CKAP5, CLASP2, CNOT9,
CORO1C, CSF1R, CTNND1, DARS1, DCD, DCTN2, DDX17, DDX19A, DDX21, DDX39A, DDX3Y, DDX46, DDX5, DNAJA1, DNAJA2, DNM2, DSP, EEF1A1, EEF1A2, EEF2, EFTUD2, EIF4A1, EIF4A2, EIF4A3, EIF5A,
ELAVL1, ENO1, EPRS1, EXOSC6, FASN, FHL3, FRMD7, GAPDH, GARS1, GCN1, GTF2I, GTF3C3, GTF3C5, HDAC1, HNRNPH1, HNRNPK, HNRNPM, HNRNPU, HRNR, HSP90AA1, HSP90AB1, HSP90B1, HSPA1A, HSPA1B, HSPA2,
HSPA5, HSPA6, HSPA8, HSPB1, HSPBAP1, HSPD1, HUWE1, IARS1, IGFBP3, KIAA1217, KIF20A, KIF2C, KIFC1, KNSTRN, LARS1, LGALS3, LIG3, LMNA, MAD1L1, MAGED2, MAP1S, MARS1, MATR3, MSH2, MSH6,
MTA2, NACC1, NDRG1, NIBAN2, NPM1, NUDC, NUMA1, PARP1, PATL1, PCBP1, PCBP2, PDLIM7, PDS5A, PDS5B, PFKP, PFN1, PHGDH, PKM, POLDIP3, PRDX1, PRPF6, PRRC2A, PRRC2C, PSMD2, PSME3,
PTBP1, PTPN12, PUF60, PUM3, PYCR1, PYCR2, RACGAP1, RAD21, RANGAP1, RBBP5, RBM15, RBM28, RFC3, RIF1, RPA1, RPL10A, RPL13, RPL19, RPL7, RPLP0, RPS3, RPS4X, RPS4Y1, RUVBL1, RUVBL2,
RXRB, SDE2, SEPTIN9, SF3A1, SFPQ, SLTM, SMARCB1, SMC1A, SMC3, SNRPA1, SPAG5, SPOCK3, SPTA1, SPTAN1, SPTBN1, SPTBN2, SRRM2, STAG2, SUGP1, TAF6, TARDBP, TCP1, TFAM, TOP2A, TPR,
TRIP13, TUBA1B, TUBA1C, TUBA3E, TUBA4A, TUBB, TUBB2A, TUBB3, TUBB4B, TUBB6, TUBB7P, TXNRD1, TYW3, U2AF1, UBQLN4, VASP, VAV3, VCP, VIM, VTA1, WAPL, WRNIP1, WTAP, YBX1, YWHAE,
YWHAZ, ZC3H11A, ZC3H14
